# Khdrbs1 (KH domain containing, RNA binding, signal transduction associated 1)

Organism: Mus musculus
Source: TFLink, small- and large-scale evidence

Targets (1):
- Ece1 (endothelin converting enzyme 1)
